Organism: Rattus norvegicus
Source: Reactome, Enrichment Map gene sets
Note: members projected from human orthologs

Genes (70):
Ankle2 Arfgap3 Arhgap1 Arhgap21 Arhgap32 Arhgap35 Arhgap5 Arhgdia Arhgdib Arhgdig Arhgef16 Arhgef26 Arhgef5 Cav1 Cdc42 Cdc42ep1 Cyfip1 Depdc1b Diaph3 Dock2 Dock3 Dock4 Dock5 Dsg2 Elmo2
Emd Epha2 Esyt1 Garre1 Hspe1 Iqgap2 Itgb1 Itsn1 Kalrn Ktn1 Lamtor1 Lbr Letm1 Lman1 Map3k11 Mcam Mcf2 Mcf2l Mpp7 Ndufa5 Ndufs3 Ophn1 Pak2 Pak4 Pgrmc2
Pik3r1 Pld1 Plekhg3 Prex1 Rab7a Rbm39 Rhog Shmt2 Stbd1 Stx5 Tfrc Trio Vamp3 Vangl1 Vapb Vav1 Vav2 Vav3 Vrk2 Ykt6

Pathway: RHOG GTPase cycle
Identifier: R-RNO-9013408.1
